Exportin-1 (XPO1)
Therapeutic Target Database, clinical trial target

Gene: XPO1
Synonyms: Exp1; Chromosome region maintenance 1 protein homolog; CRM1
Class: Eukaryotic nuclear pore complex
Function: In the nucleus, in association with RANBP3, binds cooperatively to the NES on its target protein and to the GTPase RAN in its active GTP-bound form (Ran-GTP). Docking of this complex to the nuclear pore complex (NPC) is mediated through binding to nucleoporins. Upon transit of a nuclear export complex into the cytoplasm, disassembling of the complex and hydrolysis of Ran-GTP to Ran-GDP (induced by RANBP1 and RANGAP1, respectively) cause release of the cargo from the export receptor. The directionality of nuclear export is thought to be conferred by an asymmetric distribution of the GTP- and GDP-bound forms of Ran between the cytoplasm and nucleus. Involved in U3 snoRNA transport from Cajal bodies to nucleoli. Binds to late precursor U3 snoRNA bearing a TMG cap. Mediates the nuclear export of cellular proteins (cargos) bearing a leucine-rich nuclear export signal (NES) and of RNAs.

Drugs by highest clinical status
Phase 3: Selinexor (inhibitor)
Phase 2: Selinexor oral (inhibitor)
Phase 1/2: Eltanexor oral (inhibitor)
Phase 1: SL-801 (inhibitor)
Preclinical: KOS-1815 (inhibitor)
Investigative: S109; Octahydrocurcumin
